Gene list: aspergillus
Species: Homo sapiens
Database: Harmonizome dataset GeneRIF Biological Term Annotations
Set type: biological term
Association: gene-biological term associations from literature-supported statements describing functions of genes
Measurement: association by literature curation

Genes (33):
- AKT1 (AKT serine/threonine kinase 1)
- PIK3CA (phosphatidylinositol-4,5-bisphosphate 3-kinase catalytic subunit alpha)
- ITGB2 (integrin subunit beta 2)
- C4B (complement C4B (Chido/Rodgers blood group))
- CXCL8 (C-X-C motif chemokine ligand 8)
- MIR132 (microRNA 132)
- CD209 (CD209 molecule)
- NFKB1 (nuclear factor kappa B subunit 1)
- TLR5 (toll like receptor 5)
- LY96 (lymphocyte antigen 96)
- S100A9 (S100 calcium binding protein A9)
- PLG (plasminogen)
- NUDCD2 (NudC domain containing 2)
- CLEC7A (C-type lectin domain containing 7A)
- LTF (lactotransferrin)
- TLR2 (toll like receptor 2)
- CD14 (CD14 molecule)
- IL1RN (interleukin 1 receptor antagonist)
- MUC1 (mucin 1, cell surface associated)
- SFTPD (surfactant protein D)
- CFHR1 (complement factor H related 1)
- CHIT1 (chitinase 1)
- CDH2 (cadherin 2)
- MUC5AC (mucin 5AC, oligomeric mucus/gel-forming)
- CSF2 (colony stimulating factor 2)
- TLR3 (toll like receptor 3)
- LMAN1 (lectin, mannose binding 1)
- SFTPA1 (surfactant protein A1)
- CFH (complement factor H)
- CYBB (cytochrome b-245 beta chain)
- PTX3 (pentraxin 3)
- NEK3 (NIMA related kinase 3)
- PAFAH1B1 (platelet activating factor acetylhydrolase 1b regulatory subunit 1)
